Organism: Homo sapiens
Source: HumanCyc, ConsensusPathDB

Genes (2):
NNT, NADK

Pathway: NAD phosphorylation and dephosphorylation
